purinergic nucleotide receptor signaling pathway
Mus musculus, miEAA, miRPathDB GO Biological process mature

microRNAs (5):
mmu-miR-466c-5p, mmu-miR-466b-5p, mmu-miR-466o-5p, mmu-miR-3073a-3p, mmu-miR-186-5p
